Organism: Homo sapiens
Source: Harmonizome dataset HPO Gene-Disease Associations
Set type: phenotype
Association: gene-phenotype associations by mapping disease genes to disease phenotypes
Measurement: association by data aggregation

Genes (40):
- ALPL (alkaline phosphatase, biomineralization associated)
- ATP7B (ATPase copper transporting beta)
- BAZ1B (bromodomain adjacent to zinc finger domain 1B)
- CASR (calcium sensing receptor)
- CDKN1C (cyclin dependent kinase inhibitor 1C)
- CFTR (CF transmembrane conductance regulator)
- CLCN5 (Cl-/H+ antiporter 5)
- CLDN16 (claudin 16)
- CLDN19 (claudin 19)
- CLIP2 (CAP-Gly domain containing linker protein 2)
- CYP24A1 (cytochrome P450 family 24 subfamily A member 1)
- ELN (elastin)
- GNA11 (G protein subunit alpha 11)
- GTF2I (general transcription factor IIi)
- GTF2IRD1 (GTF2I repeat domain containing 1)
- KCNJ1 (potassium inwardly rectifying channel subfamily J member 1)
- KCNJ5 (potassium inwardly rectifying channel subfamily J member 5)
- LIMK1 (LIM domain kinase 1)
- MT-CO1 (mitochondrially encoded cytochrome c oxidase I)
- MT-CO2 (mitochondrially encoded cytochrome c oxidase II)
- MT-CO3 (mitochondrially encoded cytochrome c oxidase III)
- MT-ND1 (mitochondrially encoded NADH dehydrogenase 1)
- MT-ND4 (mitochondrially encoded NADH dehydrogenase 4)
- MT-ND5 (mitochondrially encoded NADH dehydrogenase 5)
- MT-ND6 (mitochondrially encoded NADH dehydrogenase 6)
- MT-TF (mitochondrially encoded tRNA phenylalanine)
- MT-TH (mitochondrially encoded tRNA histidine)
- MT-TL1 (mitochondrially encoded tRNA leucine 1 (UUA/G))
- MT-TQ (mitochondrially encoded tRNA glutamine)
- MT-TS1 (mitochondrially encoded tRNA serine 1 (UCN))
- MT-TS2 (mitochondrially encoded tRNA serine 2 (AGU/C))
- MT-TW (mitochondrially encoded tRNA tryptophan)
- OCRL (OCRL inositol polyphosphate-5-phosphatase)
- PIGT (phosphatidylinositol glycan anchor biosynthesis class T)
- PTH1R (parathyroid hormone 1 receptor)
- RFC2 (replication factor C subunit 2)
- SLC12A1 (solute carrier family 12 member 1)
- SLC34A1 (solute carrier family 34 member 1)
- SLC34A3 (solute carrier family 34 member 3)
- TBL2 (transducin beta like 2)

Gene set: hypercalciuria
Link: http://compbio.charite.de/hpoweb/showterm?id=HP:0002150
